Organism: Homo sapiens
Source: miEAA, KEGG mature

microRNAs (443):
hsa-let-7a-3p, hsa-let-7a-5p, hsa-let-7b-3p, hsa-let-7b-5p, hsa-let-7c-5p, hsa-let-7d-5p, hsa-let-7e-5p, hsa-let-7f-1-3p, hsa-let-7f-5p, hsa-let-7g-5p, hsa-let-7i-5p, hsa-miR-1-3p, hsa-miR-101-3p, hsa-miR-103a-3p, hsa-miR-106a-5p, hsa-miR-106b-5p, hsa-miR-107, hsa-miR-10b-3p, hsa-miR-1178-3p, hsa-miR-1184, hsa-miR-1205, hsa-miR-122-5p, hsa-miR-1224-3p, hsa-miR-1227-3p, hsa-miR-1229-3p,
hsa-miR-124-3p, hsa-miR-124-5p, hsa-miR-1245a, hsa-miR-1245b-5p, hsa-miR-1247-3p, hsa-miR-1247-5p, hsa-miR-1248, hsa-miR-1255a, hsa-miR-1255b-5p, hsa-miR-1260a, hsa-miR-1260b, hsa-miR-1265, hsa-miR-1270, hsa-miR-1275, hsa-miR-1277-5p, hsa-miR-128-3p, hsa-miR-1286, hsa-miR-1287-3p, hsa-miR-129-5p, hsa-miR-1290, hsa-miR-1292-3p, hsa-miR-1304-3p, hsa-miR-1307-3p, hsa-miR-130b-3p, hsa-miR-130b-5p,
hsa-miR-132-3p, hsa-miR-133a-3p, hsa-miR-133b, hsa-miR-134-5p, hsa-miR-141-5p, hsa-miR-142-3p, hsa-miR-143-3p, hsa-miR-143-5p, hsa-miR-145-5p, hsa-miR-1470, hsa-miR-148b-3p, hsa-miR-152-5p, hsa-miR-155-5p, hsa-miR-15a-5p, hsa-miR-15b-5p, hsa-miR-16-5p, hsa-miR-17-3p, hsa-miR-181a-5p, hsa-miR-182-3p, hsa-miR-185-5p, hsa-miR-188-5p, hsa-miR-190a-3p, hsa-miR-193b-5p, hsa-miR-195-5p, hsa-miR-196a-3p,
hsa-miR-196a-5p, hsa-miR-196b-5p, hsa-miR-197-3p, hsa-miR-1972, hsa-miR-203a-3p, hsa-miR-204-5p, hsa-miR-205-5p, hsa-miR-20a-3p, hsa-miR-211-5p, hsa-miR-2110, hsa-miR-2114-5p, hsa-miR-2115-5p, hsa-miR-2117, hsa-miR-216a-5p, hsa-miR-216b-5p, hsa-miR-218-2-3p, hsa-miR-218-5p, hsa-miR-22-3p, hsa-miR-221-5p, hsa-miR-223-5p, hsa-miR-2355-5p, hsa-miR-2392, hsa-miR-24-3p, hsa-miR-25-3p, hsa-miR-26b-5p,
hsa-miR-27b-3p, hsa-miR-297, hsa-miR-29a-3p, hsa-miR-300, hsa-miR-30a-3p, hsa-miR-30a-5p, hsa-miR-30d-3p, hsa-miR-30e-3p, hsa-miR-3118, hsa-miR-3128, hsa-miR-3129-3p, hsa-miR-3135a, hsa-miR-3136-5p, hsa-miR-3142, hsa-miR-3149, hsa-miR-3150a-3p, hsa-miR-3153, hsa-miR-3157-3p, hsa-miR-3158-5p, hsa-miR-3160-3p, hsa-miR-3161, hsa-miR-3167, hsa-miR-3170, hsa-miR-3180-5p, hsa-miR-3189-5p,
hsa-miR-3191-5p, hsa-miR-32-5p, hsa-miR-320a-3p, hsa-miR-329-3p, hsa-miR-329-5p, hsa-miR-335-5p, hsa-miR-340-3p, hsa-miR-34b-3p, hsa-miR-3605-5p, hsa-miR-361-3p, hsa-miR-3613-3p, hsa-miR-3614-3p, hsa-miR-362-3p, hsa-miR-363-3p, hsa-miR-363-5p, hsa-miR-3665, hsa-miR-3667-3p, hsa-miR-367-3p, hsa-miR-3679-3p, hsa-miR-3689d, hsa-miR-3690, hsa-miR-3692-3p, hsa-miR-371a-5p, hsa-miR-371b-5p, hsa-miR-372-5p,
hsa-miR-373-5p, hsa-miR-376c-3p, hsa-miR-377-5p, hsa-miR-378g, hsa-miR-381-3p, hsa-miR-3912-5p, hsa-miR-3924, hsa-miR-3925-3p, hsa-miR-3927-3p, hsa-miR-3941, hsa-miR-3944-5p, hsa-miR-409-3p, hsa-miR-424-5p, hsa-miR-4252, hsa-miR-4254, hsa-miR-4260, hsa-miR-4266, hsa-miR-4269, hsa-miR-4271, hsa-miR-4273, hsa-miR-4280, hsa-miR-4281, hsa-miR-4282, hsa-miR-4284, hsa-miR-4287,
hsa-miR-4291, hsa-miR-4292, hsa-miR-4310, hsa-miR-4318, hsa-miR-4325, hsa-miR-433-3p, hsa-miR-4426, hsa-miR-4436b-5p, hsa-miR-4437, hsa-miR-4438, hsa-miR-4439, hsa-miR-4446-5p, hsa-miR-4451, hsa-miR-4455, hsa-miR-4458, hsa-miR-4464, hsa-miR-4468, hsa-miR-4477a, hsa-miR-4487, hsa-miR-4500, hsa-miR-450a-2-3p, hsa-miR-4513, hsa-miR-4524a-5p, hsa-miR-4524b-5p, hsa-miR-4537,
hsa-miR-455-3p, hsa-miR-4635, hsa-miR-4638-5p, hsa-miR-4643, hsa-miR-4645-3p, hsa-miR-4647, hsa-miR-4651, hsa-miR-4662b, hsa-miR-4665-5p, hsa-miR-4666a-3p, hsa-miR-4666a-5p, hsa-miR-4667-3p, hsa-miR-4668-5p, hsa-miR-4674, hsa-miR-4683, hsa-miR-4685-3p, hsa-miR-4693-5p, hsa-miR-4695-3p, hsa-miR-4695-5p, hsa-miR-4704-5p, hsa-miR-4705, hsa-miR-4707-5p, hsa-miR-4709-3p, hsa-miR-4712-3p, hsa-miR-4715-3p,
hsa-miR-4717-5p, hsa-miR-4722-5p, hsa-miR-4725-3p, hsa-miR-4748, hsa-miR-4753-3p, hsa-miR-4755-5p, hsa-miR-4758-3p, hsa-miR-4762-5p, hsa-miR-4764-5p, hsa-miR-4768-5p, hsa-miR-4770, hsa-miR-4772-3p, hsa-miR-4774-3p, hsa-miR-4777-3p, hsa-miR-4777-5p, hsa-miR-4778-3p, hsa-miR-4779, hsa-miR-4786-3p, hsa-miR-4787-5p, hsa-miR-4789-5p, hsa-miR-4793-3p, hsa-miR-488-3p, hsa-miR-488-5p, hsa-miR-494-3p, hsa-miR-497-5p,
hsa-miR-498-5p, hsa-miR-4999-5p, hsa-miR-5000-5p, hsa-miR-5001-3p, hsa-miR-5004-3p, hsa-miR-5006-3p, hsa-miR-500a-3p, hsa-miR-500a-5p, hsa-miR-501-3p, hsa-miR-5010-3p, hsa-miR-5011-5p, hsa-miR-502-3p, hsa-miR-503-5p, hsa-miR-504-3p, hsa-miR-507, hsa-miR-508-5p, hsa-miR-5087, hsa-miR-5088-3p, hsa-miR-510-3p, hsa-miR-510-5p, hsa-miR-511-3p, hsa-miR-512-5p, hsa-miR-513a-3p, hsa-miR-513a-5p, hsa-miR-513b-5p,
hsa-miR-516a-3p, hsa-miR-516b-3p, hsa-miR-5186, hsa-miR-518d-5p, hsa-miR-518e-5p, hsa-miR-518f-5p, hsa-miR-5193, hsa-miR-5195-3p, hsa-miR-5197-5p, hsa-miR-519a-5p, hsa-miR-519b-5p, hsa-miR-519c-5p, hsa-miR-520c-5p, hsa-miR-520g-5p, hsa-miR-522-5p, hsa-miR-523-5p, hsa-miR-526a-5p, hsa-miR-532-3p, hsa-miR-532-5p, hsa-miR-541-5p, hsa-miR-544a, hsa-miR-548u, hsa-miR-549a-3p, hsa-miR-554, hsa-miR-557,
hsa-miR-5572, hsa-miR-558, hsa-miR-5580-3p, hsa-miR-5582-5p, hsa-miR-5583-5p, hsa-miR-5584-3p, hsa-miR-5587-3p, hsa-miR-5588-3p, hsa-miR-5589-3p, hsa-miR-567, hsa-miR-568, hsa-miR-5690, hsa-miR-5693, hsa-miR-5698, hsa-miR-5699-5p, hsa-miR-574-5p, hsa-miR-578, hsa-miR-587, hsa-miR-597-3p, hsa-miR-599, hsa-miR-603, hsa-miR-6073, hsa-miR-6077, hsa-miR-608, hsa-miR-6086,
hsa-miR-6088, hsa-miR-6124, hsa-miR-6134, hsa-miR-616-5p, hsa-miR-620, hsa-miR-623, hsa-miR-627-3p, hsa-miR-628-5p, hsa-miR-646, hsa-miR-6499-3p, hsa-miR-6503-3p, hsa-miR-6509-3p, hsa-miR-651-5p, hsa-miR-6510-3p, hsa-miR-6511b-5p, hsa-miR-6512-3p, hsa-miR-6513-3p, hsa-miR-6516-5p, hsa-miR-652-3p, hsa-miR-656-3p, hsa-miR-657, hsa-miR-660-3p, hsa-miR-665, hsa-miR-671-5p, hsa-miR-6715b-5p,
hsa-miR-6720-5p, hsa-miR-6728-3p, hsa-miR-6733-5p, hsa-miR-6734-3p, hsa-miR-6739-5p, hsa-miR-6741-3p, hsa-miR-6745, hsa-miR-6749-3p, hsa-miR-6749-5p, hsa-miR-6751-5p, hsa-miR-6752-5p, hsa-miR-6763-3p, hsa-miR-6763-5p, hsa-miR-6778-3p, hsa-miR-6780b-3p, hsa-miR-6780b-5p, hsa-miR-6791-3p, hsa-miR-6791-5p, hsa-miR-6793-3p, hsa-miR-6796-3p, hsa-miR-6799-5p, hsa-miR-6800-3p, hsa-miR-6803-5p, hsa-miR-6804-3p, hsa-miR-6809-3p,
hsa-miR-6810-5p, hsa-miR-6811-5p, hsa-miR-6819-3p, hsa-miR-6829-3p, hsa-miR-6831-5p, hsa-miR-6832-3p, hsa-miR-6833-3p, hsa-miR-6835-5p, hsa-miR-6836-3p, hsa-miR-6838-5p, hsa-miR-6840-3p, hsa-miR-6841-5p, hsa-miR-6842-5p, hsa-miR-6847-3p, hsa-miR-6849-3p, hsa-miR-6851-5p, hsa-miR-6855-3p, hsa-miR-6855-5p, hsa-miR-6857-3p, hsa-miR-6857-5p, hsa-miR-6866-3p, hsa-miR-6867-3p, hsa-miR-6867-5p, hsa-miR-6872-3p, hsa-miR-6875-3p,
hsa-miR-6877-3p, hsa-miR-6880-5p, hsa-miR-6886-3p, hsa-miR-6890-3p, hsa-miR-6890-5p, hsa-miR-6894-5p, hsa-miR-7-5p, hsa-miR-7109-5p, hsa-miR-7110-5p, hsa-miR-7113-3p, hsa-miR-7156-5p, hsa-miR-7157-5p, hsa-miR-7161-5p, hsa-miR-7162-5p, hsa-miR-766-3p, hsa-miR-767-5p, hsa-miR-7703, hsa-miR-7847-3p, hsa-miR-7977, hsa-miR-8057, hsa-miR-8064, hsa-miR-8066, hsa-miR-8068, hsa-miR-8069, hsa-miR-8073,
hsa-miR-8079, hsa-miR-8087, hsa-miR-8485, hsa-miR-873-5p, hsa-miR-874-3p, hsa-miR-876-5p, hsa-miR-888-3p, hsa-miR-890, hsa-miR-892a, hsa-miR-92a-3p, hsa-miR-92b-3p, hsa-miR-938, hsa-miR-939-3p, hsa-miR-96-5p, hsa-miR-98-3p, hsa-miR-98-5p, hsa-miR-99a-3p, hsa-miR-99b-3p

microRNA set: Drug metabolism - cytochrome P450
